# Mitochondrial complex I deficiency

Organism: Homo sapiens
Source: Enrichr library Rare Diseases AutoRIF Gene Lists
Set type: genes associated with a disease
Resource: https://amp.pharm.mssm.edu/geneshot/

Genes (84):
ACAD9 ACADS AIF1 B2M BNIP3 C1QA CA3 CIT COQ2 CX3CR1 DAO DAOA DDIT3 DMD EBP ECSIT EDA FAS FGF23 FXN GAA GAL GDAP1 GPX2 GPX3
HP IDE INHA MPG MT-ATP6 MT-ND3 MT-ND6 MTFMT MTOR NDUFA1 NDUFA10 NDUFA11 NDUFA13 NDUFA8 NDUFAB1 NDUFAF1 NDUFAF2 NDUFAF3 NDUFAF4 NDUFB11 NDUFB3 NDUFB6 NDUFB8 NDUFB9 NDUFS1
NDUFS2 NDUFS3 NDUFS4 NDUFS5 NDUFS6 NDUFS7 NDUFS8 NDUFV1 NDUFV2 NF1 NMS NODAL NOX1 NOXO1 NUBPL NUCLEOLIN PARK7 PDK1 PINK1 POLE PRDX5 PRKN PTPN1 RHO SIRT1
SIRT3 SOD2 STXBP1 TAT TIMMDC1 TLR4 TMEM126B TRIO VIP
